Organism: Homo sapiens
Source: miEAA, GO Annotations indirect mature

microRNAs (58):
hsa-miR-143-3p, hsa-miR-154-5p, hsa-miR-4266, hsa-miR-4801, hsa-miR-4713-5p, hsa-miR-6734-3p, hsa-miR-3667-3p, hsa-miR-4731-3p, hsa-miR-1324, hsa-miR-146a-5p, hsa-miR-145-5p, hsa-miR-4505, hsa-miR-3064-3p, hsa-miR-6792-3p, hsa-miR-6884-5p, hsa-miR-6737-3p, hsa-miR-8084, hsa-miR-92a-2-5p, hsa-miR-106b-5p, hsa-miR-541-3p, hsa-miR-514b-3p, hsa-miR-4722-3p, hsa-miR-4751, hsa-miR-4640-5p, hsa-miR-514a-3p,
hsa-miR-4691-5p, hsa-miR-105-5p, hsa-miR-5193, hsa-miR-6727-3p, hsa-miR-1224-5p, hsa-miR-6508-3p, hsa-miR-4779, hsa-miR-141-5p, hsa-miR-1197, hsa-miR-23a-5p, hsa-miR-4695-5p, hsa-miR-670-3p, hsa-miR-6749-3p, hsa-miR-570-3p, hsa-miR-485-5p, hsa-miR-654-5p, hsa-miR-19b-3p, hsa-miR-7157-3p, hsa-miR-19a-3p, hsa-miR-5004-5p, hsa-miR-6769a-5p, hsa-miR-421, hsa-miR-629-3p, hsa-miR-101-5p, hsa-miR-335-5p,
hsa-miR-6769b-5p, hsa-miR-660-3p, hsa-miR-5787, hsa-miR-5008-3p, hsa-miR-4726-5p, hsa-miR-1238-3p, hsa-miR-6844, hsa-miR-342-5p

microRNA set: negative regulation of synapse assembly (GO:0051964)
